Relations of Homo sapiens MFF in curated interaction databases, through Pathway Commons

MFF interacts with ADIPOQ (IntAct/BioGRID) [PMID 32296183]; AGPAT4 (IntAct/BioGRID) [PMID 32296183]; AIFM1 (BioGRID) [PMID 34079125]; AIG1 (IntAct/BioGRID) [PMID 32296183]; AKAP1 (BioGRID) [PMID 34079125]; ANKRD46 (IntAct/BioGRID) [PMID 32296183]; APOD (IntAct/BioGRID) [PMID 32296183]; APOL2 (IntAct/BioGRID) [PMID 32296183]; AQP3 (IntAct/BioGRID) [PMID 32296183]; AQP6 (IntAct/BioGRID) [PMID 32296183]; AQP9 (BioGRID) [PMID 33961781]; ARL10 (BioGRID) [PMID 35844135]; ASB14 (BioGRID) [PMID 33961781]; ATP6V0B (IntAct/BioGRID) [PMID 32296183]; BAG2 (BioGRID) [PMID 33961781]; BCL2 (BioGRID) [PMID 33961781]; BET1 (IntAct/BioGRID) [PMID 32296183]; C14orf180 (IntAct/BioGRID) [PMID 32296183]; C1QL4 (IntAct/BioGRID) [PMID 32296183]; C3orf52 (IntAct/BioGRID) [PMID 32296183]; CCDC126 (IntAct/BioGRID) [PMID 28514442, 33961781]; CD79A (IntAct/BioGRID) [PMID 32296183]; CDC42 (BioGRID) [PMID 31871319]; CDIPT (IntAct/BioGRID) [PMID 32296183]; CEND1 (IntAct/BioGRID) [PMID 32296183].
MFF interacts with CLDN19 (IntAct/BioGRID) [PMID 32296183]; CMTM5 (IntAct/BioGRID) [PMID 32296183]; CNIH1 (IntAct/BioGRID) [PMID 32296183]; COL4A5 (IntAct/BioGRID) [PMID 32296183]; COX14 (IntAct/BioGRID) [PMID 29568061]; CTXN3 (IntAct/BioGRID) [PMID 32296183]; CXCL16 (BioGRID) [PMID 32296183]; CYB5B (IntAct/BioGRID) [PMID 32296183]; CYBC1 (IntAct/BioGRID) [PMID 32296183]; DDX28 (BioGRID) [PMID 22939629]; DLST (IntAct) [PMID 29128334]; DNAH12 (BioGRID) [PMID 33961781]; DNM1L (IntAct/BioGRID) [PMID 23530241, 26358295, 29464060, 32877691]; DUSP16 (BioGRID) [PMID 33961781]; DUSP22 (BioGRID) [PMID 27432908]; ERGIC3 (IntAct/BioGRID) [PMID 32296183]; ESR1 (IntAct/BioGRID) [PMID 31527615]; EXD2 (BioGRID) [PMID 32877691]; FAM209A (IntAct/BioGRID) [PMID 32296183]; FAM210B (IntAct/BioGRID) [PMID 32296183]; FAM3C (IntAct/BioGRID) [PMID 32296183]; FATE1 (IntAct/BioGRID) [PMID 32296183]; FBXW7 (BioGRID) [PMID 29346117, 33658012]; FCER1G (BioGRID) [PMID 32296183]; FDCSP (IntAct/BioGRID) [PMID 32296183].
MFF interacts with FIS1 (BioGRID) [PMID 32877691]; FKBP8 (BioGRID) [PMID 32877691]; FXYD6 (IntAct/BioGRID) [PMID 32296183]; GJB1 (IntAct/BioGRID) [PMID 32296183]; GKN1 (IntAct/BioGRID) [PMID 32296183]; GOSR2 (IntAct/BioGRID) [PMID 32296183]; GPR152 (IntAct/BioGRID) [PMID 32296183]; HAX1 (BioGRID) [PMID 32877691]; HTRA2 (IntAct/BioGRID) [PMID 31617661]; IGFBP5 (IntAct/BioGRID) [PMID 32296183]; ILF3 (BioGRID) [PMID 22939629]; JAGN1 (IntAct/BioGRID) [PMID 32296183]; LAT (IntAct/BioGRID) [PMID 32296183]; LHFPL5 (IntAct/BioGRID) [PMID 32296183]; LPAR3 (IntAct/BioGRID) [PMID 32296183]; MAPK6 (BioGRID) [PMID 26972000]; MARCHF5 (BioGRID) [PMID 32877691, 34964862]; MAVS (BioGRID) [PMID 32877691]; MEN1 (BioGRID) [PMID 35850772]; MEOX2 (BioGRID) [PMID 32296183]; MGAT5 (IntAct/BioGRID) [PMID 28514442, 33961781]; MGST3 (IntAct/BioGRID) [PMID 29568061]; MIP (IntAct/BioGRID) [PMID 32296183]; MMGT1 (IntAct/BioGRID) [PMID 32296183]; MOSPD3 (IntAct/BioGRID) [PMID 32296183].
MFF interacts with MPZL1 (IntAct/BioGRID) [PMID 32296183]; MTCH1 (BioGRID) [PMID 32877691]; MTCH2 (BioGRID) [PMID 32877691]; MTNR1B (IntAct/BioGRID) [PMID 26514267]; MTX2 (BioGRID) [PMID 32877691]; NIPAL3 (IntAct/BioGRID) [PMID 32296183]; NRM (IntAct/BioGRID) [PMID 32296183]; NTS (IntAct/BioGRID) [PMID 32296183]; OCIAD1 (BioGRID) [PMID 32877691]; OPN1SW (IntAct/BioGRID) [PMID 32296183]; OPRM1 (IntAct/BioGRID) [PMID 32296183]; OPTN (BioGRID) [PMID 31723608]; PDE2A (BioGRID) [PMID 33087821]; PEX3 (BioGRID) [PMID 34079125]; PLGRKT (IntAct) [PMID 29568061]; PLK3 (IntAct/BioGRID) [PMID 32296183]; PLLP (IntAct/BioGRID) [PMID 32296183]; PLN (IntAct/BioGRID) [PMID 32296183]; PLP1 (IntAct/BioGRID) [PMID 32296183]; PODXL (BioGRID) [PMID 30407695]; POTEKP (IntAct/BioGRID) [PMID 28514442, 33961781]; PSMD14 (BioGRID) [PMID 30745168]; PTPN1 (BioGRID) [PMID 32877691]; PTRH2 (BioGRID) [PMID 29568061]; PXMP2 (BioGRID) [PMID 34079125].
MFF interacts with QKI (BioGRID) [PMID 33961781]; RAB7A (BioGRID) [PMID 34432599]; RAC1 (BioGRID) [PMID 31871319]; RAC2 (BioGRID) [PMID 31871319]; RAC3 (BioGRID) [PMID 31871319]; RAET1L (IntAct/BioGRID) [PMID 32296183]; RETREG3 (IntAct/BioGRID) [PMID 32296183]; RHBDL1 (IntAct/BioGRID) [PMID 32296183]; RHOA (BioGRID) [PMID 31871319]; RHOC (BioGRID) [PMID 31871319]; RHOD (BioGRID) [PMID 31871319]; RHOG (BioGRID) [PMID 31871319]; RHOH (BioGRID) [PMID 31871319]; RHOT2 (BioGRID) [PMID 32877691]; RMDN3 (BioGRID) [PMID 32877691]; RND2 (BioGRID) [PMID 31871319]; SACM1L (IntAct/BioGRID) [PMID 32296183]; SAMM50 (BioGRID) [PMID 29874585, 32877691]; SEC11C (IntAct/BioGRID) [PMID 32296183]; SEC22A (IntAct/BioGRID) [PMID 32296183]; SEC22B (IntAct/BioGRID) [PMID 32296183]; SEC23A (IntAct/BioGRID) [PMID 32296183]; SERINC2 (BioGRID) [PMID 32296183]; SHISAL1 (IntAct/BioGRID) [PMID 32296183]; SLC18A3 (IntAct/BioGRID) [PMID 32296183].
MFF interacts with SLC25A46 (BioGRID) [PMID 28057766, 32877691]; SLC35B1 (IntAct/BioGRID) [PMID 32296183]; SLC41A2 (IntAct/BioGRID) [PMID 32296183]; SLC7A1 (IntAct/BioGRID) [PMID 32296183]; SLC7A14 (IntAct/BioGRID) [PMID 32296183]; SLC7A8 (IntAct/BioGRID) [PMID 32296183]; SMIM1 (IntAct/BioGRID) [PMID 32296183]; SNX27 (BioGRID) [PMID 34315543]; SPATA19 (IntAct/BioGRID) [PMID 28514442, 33961781]; SQSTM1 (BioGRID) [PMID 33545068]; STRIT1 (IntAct) [PMID 32296183]; STX7 (IntAct/BioGRID) [PMID 32296183]; STX8 (IntAct/BioGRID) [PMID 32296183]; TAX1BP1 (BioGRID) [PMID 31723608]; TEX264 (IntAct/BioGRID) [PMID 32296183]; TFRC (IntAct/BioGRID) [PMID 32296183]; TM6SF1 (IntAct/BioGRID) [PMID 32296183]; TMEM128 (IntAct/BioGRID) [PMID 32296183]; TMEM140 (IntAct/BioGRID) [PMID 32296183]; TMEM14C (IntAct/BioGRID) [PMID 32296183]; TMEM201 (IntAct/BioGRID) [PMID 32296183]; TMEM218 (IntAct/BioGRID) [PMID 32296183]; TMEM229B (IntAct/BioGRID) [PMID 32296183]; TMEM237 (IntAct/BioGRID) [PMID 32296183]; TMEM254 (IntAct/BioGRID) [PMID 32296183].
MFF interacts with TMEM42 (IntAct/BioGRID) [PMID 32296183]; TMEM60 (IntAct/BioGRID) [PMID 32296183]; TMEM86B (IntAct/BioGRID) [PMID 32296183]; TMEM88 (IntAct/BioGRID) [PMID 32296183]; TMEM97 (IntAct/BioGRID) [PMID 32296183]; TMX2 (IntAct/BioGRID) [PMID 32296183]; TNFSF14 (BioGRID) [PMID 33961781]; TOMM20 (IntAct/BioGRID) [PMID 29568061]; TOMM22 (IntAct/BioGRID) [PMID 29568061]; TRAF3 (BioGRID) [PMID 34745083]; TRAF3IP3 (IntAct/BioGRID) [PMID 32296183]; TRAM1L1 (IntAct/BioGRID) [PMID 32296183]; TRARG1 (BioGRID) [PMID 32296183]; TRIM67 (BioGRID) [PMID 36215168]; TSPAN2 (IntAct/BioGRID) [PMID 32296183]; TSPAN33 (IntAct/BioGRID) [PMID 32296183]; TSPO2 (IntAct/BioGRID) [PMID 32296183]; UNC50 (IntAct/BioGRID) [PMID 32296183]; UNC93B1 (IntAct/BioGRID) [PMID 32296183]; UPK1B (IntAct/BioGRID) [PMID 32296183]; VAMP4 (IntAct/BioGRID) [PMID 32296183]; YWHAQ (BioGRID) [PMID 23444366]; YWHAZ (BioGRID) [PMID 35271311]; ZFPL1 (IntAct/BioGRID) [PMID 32296183]; ZRANB1 (BioGRID) [PMID 35944360].